microRNA: gga-miR-1591-5p
Species: Gallus gallus
Database: miRDB v6.0
Method: targets predicted by MirTarget, scored from 50 to 100; a score above 80 is most likely real

Predicted targets, score 80 to 90 (38):
- AFF4 (AF4/FMR2 family member 4)
- CD80 (CD80 molecule)
- CDK6 (cyclin dependent kinase 6)
- CDV3 (CDV3 homolog)
- CIPC (CLOCK interacting pacemaker)
- DOLPP1 (dolichyldiphosphatase 1)
- DUS1L (dihydrouridine synthase 1 like)
- FAM110B (family with sequence similarity 110 member B)
- FAM13C (family with sequence similarity 13 member C)
- FAM210A (family with sequence similarity 210 member A)
- GLIPR2 (GLI pathogenesis related 2)
- GPD2 (glycerol-3-phosphate dehydrogenase 2)
- HAPSTR1 (HUWE1 associated protein modifying stress responses)
- HHLA2 (HHLA2 member of B7 family)
- HIF1A (hypoxia inducible factor 1 alpha subunit)
- HIPK3 (homeodomain interacting protein kinase 3)
- KDSR (3-ketodihydrosphingosine reductase)
- KIF26A (kinesin family member 26A)
- LOC100857197 (uncharacterized LOC100857197)
- MSRB1 (methionine sulfoxide reductase B1)
- NDST4 (N-deacetylase and N-sulfotransferase 4)
- NFASC (neurofascin)
- PCDH7 (protocadherin 7)
- PTPRM (protein tyrosine phosphatase, receptor type M)
- RHEX (regulator of hemoglobinization and erythroid cell expansion)
- SFTPA2 (surfactant protein A2)
- SLC25A24 (solute carrier family 25 member 24)
- SLCO1B3 (solute carrier organic anion transporter family member 1B3)
- SPECC1L (sperm antigen with calponin homology and coiled-coil domains 1 like)
- STRBP (spermatid perinuclear RNA binding protein)
- STRN3 (striatin 3)
- TAX1BP3 (Tax1 binding protein 3)
- TBC1D19 (TBC1 domain family member 19)
- TOX3 (TOX high mobility group box family member 3)
- UBA3 (ubiquitin like modifier activating enzyme 3)
- VTI1A (vesicle transport through interaction with t-SNAREs 1A)
- WWTR1 (WW domain containing transcription regulator 1)
- ZFAND6 (zinc finger AN1-type containing 6)

Predicted targets, score 90 to 100 (11):
CERT1 LDLRAD4 NUP58 GUCY1A2 ERG HSD17B11 MFSD8 SHISA1 JAK2 JAG2 CD24

Transcript models since retired from RefSeq, score 80 or more (44):
- XM_004935188
- XM_004939868
- XM_004941941
- XM_004949386
- XM_015277634
- XM_015277635
- XM_015277636
- XM_015279424
- XM_015280060
- XM_015280061
- XM_015280086
- XM_015281965
- XM_015282176
- XM_015282680
- XM_015282682
- XM_015282683
- XM_015282684
- XM_015282686
- XM_015286512
- XM_015286513
- XM_015287631
- XM_015288024
- XM_015289573
- XM_015291206
- XM_015291213
- XM_015291998
- XM_015292523
- XM_015292524
- XM_015292762
- XM_015294063
- XM_015297596
- XM_015297598
- XM_015297602
- XM_015297607
- XM_015297617
- XM_015297628
- XM_015297639
- XM_015297646
- XM_015297649
- XM_015297657
- XM_015297661
- XM_015297663
- XM_015300252
- XM_015300256
